Organism: Homo sapiens
Source: DisGeNET, all sources
Class: Anatomical Abnormality

Score 0.1 to 0.3 (17):
CHRNA1, CHRNB1, CHRND, CHRNE, COL13A1, IRF6, LRP4, MSX1, MUSK, NECTIN1, RAPSN, ATXN1, SCN4A, TP63, AK9, DOK7, AGRN

Disease: Abnormality of masticatory muscle
UMLS: C4073190
